Disease: agenesis of corpus callosum, cardiac, ocular, and genital syndrome
Species: Drosophila melanogaster
Database: Alliance of Genome Resources disease annotations
Description: A syndrome that is characterized by global developmental delay and/or intellectual disability, corpus callosum agenesis or hypoplasia, craniofacial dysmorphisms, and ocular, cardiac, and genital anomalies and that has material basis in heterozygous mutation in the CDH2 gene on chromosome 18q12.
Identifier: DOID:0080948
Synonyms: ACOGS
Parent terms: is a heart disease; is a reproductive system disease; is a syndrome; is a eye disease; is a Agenesis of Corpus Callosum
Evidence codes: IEA electronic annotation

Associated genes (1):
- shg (shotgun): implicated via orthology, IEA based on CDH2 (Hsa)
